Organism: Danio rerio
Source: Alliance of Genome Resources disease annotations
Evidence codes: IEA electronic annotation

Associated genes (1):
- ripor2 (RHO family interacting cell polarization regulator 2): implicated via orthology, IEA based on RIPOR2 (Hsa)

Disease: autosomal dominant nonsyndromic deafness 21
An autosomal dominant nonsyndromic deafness that has material basis in variation in the chromosome region 6p24.1-p22.3.
Identifier: DOID:0110551
Synonyms: autosomal dominant deafness 21; autosomal dominant nonsyndromic hearing loss 21; DFNA21
Parent terms: is a autosomal dominant nonsyndromic deafness
